APPL2 (Homo sapiens): relations recorded in MSigDB transcription factor motif sets

APPL2 has its expression controlled by ETS1; ETS2; ETV7; GABPA; GABPB2; KAT2B; LHX3; STAT4; STAT5A; VSX1.